ribonucleotide binding
Drosophila melanogaster, Gene Ontology annotations

Binding to a ribonucleotide, any compound consisting of a ribonucleoside that is esterified with (ortho)phosphate or an oligophosphate at any hydroxyl group on the ribose moiety.

Identifier: GO:0032553
Parent terms: is a nucleotide binding; is a carbohydrate derivative binding
Child terms with annotated genes: FMN binding (12); purine ribonucleotide binding (833)
Aspect: molecular function
Further genes annotated only to more specific terms: 844
Evidence codes: IEA electronic annotation

Genes annotated directly (1):
- Iyd (Iodotyrosine deiodinase): enables, IEA
